Curated Gene Ontology annotations of one organism
Evidence codes: EXP inferred from experiment; IDA direct assay; IEP expression pattern; IMP mutant phenotype; IPI physical interaction; ISS sequence or structural similarity

cellular response to iron ion (biological process, GO:0071281)
- pfoB (Thiamine pyrophosphate enzyme TPP-binding domain-containing protein): involved in, IEP PMID:22130740

glycolytic process (biological process, GO:0006096)
- Q27820 (Glyceraldehyde-3-phosphate dehydrogenase): involved in, IDA PMID:8114116

symbiont-mediated evasion of host immune response (biological process, GO:0042783)
- Eno (phosphopyruvate hydratase): involved in, IMP (positively regulates symbiont-mediated activation of host plasminogen) in interaction with taxon 9606 PMID:18070902

AMP kinase activity (molecular function, GO:0004017)
- P49983 (Adenylate kinase): enables, ISS

NAD+ binding (molecular function, GO:0070403)
- Q27820: enables, IDA PMID:8114116

glyceraldehyde-3-phosphate dehydrogenase (NAD+) (phosphorylating) activity (molecular function, GO:0004365)
- Q27820: enables, IDA PMID:8114116

protein binding (molecular function, GO:0005515)
- Eno: enables, IPI with UniProtKB:P00747 PMID:18070902

cell surface (cellular component, GO:0009986)
- Eno: located in, IDA PMID:18070902

cytosol (cellular component, GO:0005829)
- Q27820: located in, IDA PMID:8114116

hydrogenosome (cellular component, GO:0042566)
- Q03184 (Succinate--CoA ligase [ADP-forming] subunit beta, hydrogenosomal): located in, EXP PMID:1400232
- P49983: located in, EXP PMID:7808479

hydrogenosome lumen (cellular component, GO:0034492)
- ALPHA-SCS1 (Succinate--CoA ligase [ADP-forming] subunit alpha-1, mitochondrial): located in, EXP PMID:7808480
- ALPHA-SCS2 (Succinate--CoA ligase [ADP-forming] subunit alpha-2, mitochondrial): located in, EXP PMID:7808480
- ALPHA-SCS3 (Succinate--CoA ligase [ADP-forming] subunit alpha-3, mitochondrial): located in, EXP PMID:7808480

Organism: Trichomonas vaginalis
